Gene list: Abnormal Sleep Pattern MP:0001501
Species: Mus musculus
Database: Enrichr library MGI Mammalian Phenotype Level 4 2024
Set type: genes associated with a phenotype
Resource: http://www.informatics.jax.org/

Genes (45):
Atp1a3, Bmal1, Btbd9, Cacna1b, Cacna1g, Cadps2, Clock, Dlgap3, Fah, Fos, Ghrhr, Gria3, Hcrt, Hcrtr2, Hnmt, Hoxb8, Hprt1, Hsd17b2, Il10, Il6, Kcna2, Kcnb2, Kcnc2, Lep, Lta,
Maoa, Map6, Mchr1, Nos1, Nos2, Npas2, Per1, Per2, Per3, Prnp, Ptchd1, Slc18a2, Slc6a4, St3gal4, Tnf, Tnfrsf1a, Tnfrsf1b, Tph2, Ube3a, Upf3b
